# keratosis palmoplantaris striata 1

Organism: Xenopus laevis
Source: Alliance of Genome Resources disease annotations
Evidence codes: IEA electronic annotation

A keratosis palmoplantaris striata that is characterized by hyperkeratotic lesions that are restricted to the pressure regions extending longitudinally in the length of each finger to the palm and that has material basis in heterozygous mutation in the DSG1 gene on chromosome 18q12.

Associated genes (2):
- dsg1.S (desmoglein 1 S homeolog): implicated via orthology, IEA based on DSG1 (Hsa)
- dsg1.L (desmoglein 1 L homeolog): implicated via orthology, IEA based on DSG1 (Hsa)

Identifier: DOID:0081108
Synonyms: keratoderma, palmoplantar striate form 1; Keratoderma, Palmoplantar, Striate Form I; Keratosis Palmoplantaris Striata I; KPPS1; PALMOPLANTAR KERATODERMA I, STRIATE, FOCAL, OR DIFFUSE; PPKS1
Parent terms: is a autosomal dominant disease; is a keratosis palmoplantaris striata
